# cheilitis

Organism: Homo sapiens
Source: Harmonizome dataset GeneRIF Biological Term Annotations
Set type: biological term
Association: gene-biological term associations from literature-supported statements describing functions of genes
Measurement: association by literature curation

A lip disease characterized by the inflammation of the lips; which may include the perioral skin, the vermilion border and the labial mucosa. (Human Disease Ontology, DOID_1762)

Genes (11):
CD1A, CD274, ITGA3, ITGB1, ITGB4, MMP9, PDCD1, STAT3, TP53, TP63, WNT5A
